# zinc ion transmembrane transporter activity

Organism: Macaca mulatta
Source: Gene Ontology annotations
Aspect: molecular function
Evidence codes: IBA biological aspect of ancestor; IEA electronic annotation

Enables the transfer of zinc (Zn) ions from one side of a membrane to the other.

Genes annotated directly (2):
- SLC39A12 (solute carrier family 39 member 12): enables, IBA
- SLC39A8 (solute carrier family 39 member 8): enables, IBA

Genes annotated directly: enables, IBA; IEA (14):
- SLC30A10 (solute carrier family 30 member 10)
- SLC30A2 (solute carrier family 30 member 2)
- SLC30A4 (solute carrier family 30 member 4)
- SLC30A7 (solute carrier family 30 member 7)
- SLC30A8 (solute carrier family 30 member 8)
- SLC39A10 (solute carrier family 39 member 10)
- SLC39A13 (solute carrier family 39 member 13)
- SLC39A14 (solute carrier family 39 member 14)
- SLC39A2 (solute carrier family 39 member 2)
- SLC39A3 (solute carrier family 39 member 3)
- SLC39A4 (solute carrier family 39 member 4)
- SLC39A5 (solute carrier family 39 member 5)
- SLC39A6 (solute carrier family 39 member 6)
- SLC39A7 (solute carrier family 39 member 7)

Genes annotated directly: enables, IEA (4):
TRPM7, SLC30A9, SLC39A9, SLC30A6

Genes annotated directly: enables, IEA; IBA (5):
SLC30A1 SLC30A3 SLC30A5 SLC39A1 SLC39A11

Identifier: GO:0005385
Parent terms: is a transition metal ion transmembrane transporter activity
Child terms with annotated genes: zinc efflux transmembrane transporter activity (1); zinc:bicarbonate symporter activity (1); zinc:proton antiporter activity (3)
